Disease: hereditary systemic amyloidosis 3
Species: Homo sapiens
Database: Rat Genome Database disease ontology annotations
Description: An amyloidosis that is characterized by a wide clinical spectrum including amyloid neuropathy, nephropathy, hepatopathy, and cardiomyopathy. Amyloid deposition occurs in various other tissues, including skin, larynx (resulting in hoarseness), and testis (resulting in infertility). Caused by heterozygous mutation in the APOA1 gene on chromosome 11q23.
Identifier: DOID:9009443
Synonyms: AMYLD3; AMYLOIDOSIS, HEREDITARY SYSTEMIC 3; AMYLOIDOSIS, IOWA TYPE; AMYLOIDOSIS, TYPE III; AMYLOIDOSIS, TYPE IV; AMYLOIDOSIS, VAN ALLEN TYPE
Parent terms: is a autosomal dominant disease; is a Familial Amyloid Polyneuropathies
Evidence codes: IAGP association of genotype and phenotype

Genes annotated directly (1):
- APOA1 (apolipoprotein A1): IAGP from ClinVar; IAGP from OMIM; IAGP from ClinVar PMID:25741868
